Protein-tyrosine phosphatase-like
Homo sapiens, Harmonizome dataset InterPro Predicted Protein Domain Annotations

Link: https://www.ebi.ac.uk/interpro/entry/IPR029021
Set type: protein domain
Association: protein-protein domain associations by sequence similarity to domain signatures
Measurement: association by computational motif search

Genes (99):
- PTPN6 (protein tyrosine phosphatase non-receptor type 6)
- PTPRN2 (protein tyrosine phosphatase receptor type N2)
- PTPN18 (protein tyrosine phosphatase non-receptor type 18)
- PTPN11 (protein tyrosine phosphatase non-receptor type 11)
- MTMR3 (myotubularin related protein 3)
- MTMR11 (myotubularin related protein 11)
- PTPDC1 (protein tyrosine phosphatase domain containing 1)
- DUSP16 (dual specificity phosphatase 16)
- PTP4A2 (protein tyrosine phosphatase 4A2)
- DUSP26 (dual specificity phosphatase 26)
- PTPN5 (protein tyrosine phosphatase non-receptor type 5)
- SSH3 (slingshot protein phosphatase 3)
- DUSP12 (dual specificity phosphatase 12)
- DUSP23 (dual specificity phosphatase 23)
- TPTE2 (transmembrane phosphoinositide 3-phosphatase and tensin homolog 2)
- CDC14B (cell division cycle 14B)
- DUSP10 (dual specificity phosphatase 10)
- EPM2A (EPM2A glucan phosphatase, laforin)
- PTPRU (protein tyrosine phosphatase receptor type U)
- TNS1 (tensin 1)
- RNGTT (RNA guanylyltransferase and 5'-phosphatase)
- PTPRS (protein tyrosine phosphatase receptor type S)
- PTPRF (protein tyrosine phosphatase receptor type F)
- DUSP7 (dual specificity phosphatase 7)
- PTEN (phosphatase and tensin homolog)
- DUSP6 (dual specificity phosphatase 6)
- SBF2 (SET binding factor 2)
- PTPN9 (protein tyrosine phosphatase non-receptor type 9)
- PTPN3 (protein tyrosine phosphatase non-receptor type 3)
- DUSP5 (dual specificity phosphatase 5)
- PTP4A3 (protein tyrosine phosphatase 4A3)
- PTPRD (protein tyrosine phosphatase receptor type D)
- PTPRM (protein tyrosine phosphatase receptor type M)
- PALD1 (phosphatase domain containing paladin 1)
- DUSP29 (dual specificity phosphatase 29)
- TNS2 (tensin 2)
- PTPRG (protein tyrosine phosphatase receptor type G)
- PTPRA (protein tyrosine phosphatase receptor type A)
- PTPMT1 (protein tyrosine phosphatase mitochondrial 1)
- PTPN20 (protein tyrosine phosphatase non-receptor type 20)
- STYX (serine/threonine/tyrosine interacting protein)
- PTPRK (protein tyrosine phosphatase receptor type K)
- PTPN14 (protein tyrosine phosphatase non-receptor type 14)
- DUSP21 (dual specificity phosphatase 21)
- MTMR9 (myotubularin related protein 9)
- SSH1 (slingshot protein phosphatase 1)
- DUSP9 (dual specificity phosphatase 9)
- DUSP13B (dual specificity phosphatase 13B)
- SBF1 (SET binding factor 1)
- GAK (cyclin G associated kinase)
- DUSP22 (dual specificity phosphatase 22)
- PTPN2 (protein tyrosine phosphatase non-receptor type 2)
- PTPN1 (protein tyrosine phosphatase non-receptor type 1)
- PTPRZ1 (protein tyrosine phosphatase receptor type Z1)
- DUSP3 (dual specificity phosphatase 3)
- TPTE (transmembrane phosphatase with tensin homology)
- MTMR12 (myotubularin related protein 12)
- CDKN3 (cyclin dependent kinase inhibitor 3)
- PTPN23 (protein tyrosine phosphatase non-receptor type 23)
- SSH2 (slingshot protein phosphatase 2)
- DUSP19 (dual specificity phosphatase 19)
- PTPRJ (protein tyrosine phosphatase receptor type J)
- PTPRR (protein tyrosine phosphatase receptor type R)
- DUSP1 (dual specificity phosphatase 1)
- STYXL1 (serine/threonine/tyrosine interacting like 1)
- DUSP14 (dual specificity phosphatase 14)
- PTPRT (protein tyrosine phosphatase receptor type T)
- TNS3 (tensin 3)
- PTPN13 (protein tyrosine phosphatase non-receptor type 13)
- PTPN21 (protein tyrosine phosphatase non-receptor type 21)
- DUSP4 (dual specificity phosphatase 4)
- DUSP8 (dual specificity phosphatase 8)
- PTPRN (protein tyrosine phosphatase receptor type N)
- DUSP28 (dual specificity phosphatase 28)
- MTMR4 (myotubularin related protein 4)
- CDC14A (cell division cycle 14A)
- MTMR8 (myotubularin related protein 8)
- MTMR14 (myotubularin related protein 14)
- PTPN7 (protein tyrosine phosphatase non-receptor type 7)
- DUSP15 (dual specificity phosphatase 15)
- MTM1 (myotubularin 1)
- DUSP2 (dual specificity phosphatase 2)
- PTPN12 (protein tyrosine phosphatase non-receptor type 12)
- PTPN22 (protein tyrosine phosphatase non-receptor type 22)
- MTMR2 (myotubularin related protein 2)
- MTMR6 (myotubularin related protein 6)
- MTMR7 (myotubularin related protein 7)
- DUSP18 (dual specificity phosphatase 18)
- PTPN4 (protein tyrosine phosphatase non-receptor type 4)
- MTMR1 (myotubularin related protein 1)
- DUSP11 (dual specificity phosphatase 11)
- PTPRO (protein tyrosine phosphatase receptor type O)
- DNAJC6 (DnaJ heat shock protein family (Hsp40) member C6)
- PTPRE (protein tyrosine phosphatase receptor type E)
- PTPRB (protein tyrosine phosphatase receptor type B)
- PTP4A1 (protein tyrosine phosphatase 4A1)
- STYXL2 (serine/threonine/tyrosine interacting like 2)
- PTPRC (protein tyrosine phosphatase receptor type C)
- MTMR10 (myotubularin related protein 10)
